PMC6547541-13059 2019 1713 MOESM2 ESM.xlsx-Deg DN-Unnamed 18
Homo sapiens, Enrichr library Rummagene signatures

Study: PMC6547541
Set type: gene sets mined from supplementary tables of open-access papers
Resource: https://rummagene.com/

Labelled down (78):
- RBPJ (recombination signal binding protein for immunoglobulin kappa J region)
- NME1-NME2 (NME1-NME2 readthrough)
- ETV6 (ETS variant transcription factor 6)
- HMG20B (high mobility group 20B)
- OTUD7B (OTU deubiquitinase 7B)
- SRCAP (Snf2 related CREBBP activator protein)
- POFUT1 (protein O-fucosyltransferase 1)
- RBM39 (RNA binding motif protein 39)
- MYBL2 (MYB proto-oncogene like 2)
- TRIM31 (tripartite motif containing 31)
- NME2P1 (NME2 pseudogene 1)
- TOB2 (transducer of ERBB2, 2)
- ZNF710 (zinc finger protein 710)
- HMGA1 (high mobility group AT-hook 1)
- UBXN2A (UBX domain protein 2A)
- PINK1 (PTEN induced kinase 1)
- NUP85 (nucleoporin 85)
- PARP10 (poly(ADP-ribose) polymerase family member 10)
- PRDM16 (PR/SET domain 16)
- TRIB1 (tribbles pseudokinase 1)
- ZFHX3 (zinc finger homeobox 3)
- FGF10 (fibroblast growth factor 10)
- JUN (Jun proto-oncogene, AP-1 transcription factor subunit)
- PIWIL2 (piwi like RNA-mediated gene silencing 2)
- SETD7 (SET domain containing 7, histone lysine methyltransferase)
- PIM1 (Pim-1 proto-oncogene, serine/threonine kinase)
- KLF6 (KLF transcription factor 6)
- TARBP2 (TARBP2 subunit of RISC loading complex)
- NFKBIB (NFKB inhibitor beta)
- ERF (ETS2 repressor factor)
- HSF1 (heat shock transcription factor 1)
- FLII (FLII actin remodeling protein)
- NPAS2 (neuronal PAS domain protein 2)
- POLR2H (RNA polymerase II, I and III subunit H)
- HNRNPUL1 (heterogeneous nuclear ribonucleoprotein U like 1)
- SALL2 (spalt like transcription factor 2)
- MYBBP1A (MYB binding protein 1a)
- POLD1 (DNA polymerase delta 1, catalytic subunit)
- WDR77 (WD repeat domain 77)
- SHC1 (SHC adaptor protein 1)
- RAF1 (Raf-1 proto-oncogene, serine/threonine kinase)
- SLC9A1 (solute carrier family 9 member A1)
- NME2 (NME/NM23 nucleoside diphosphate kinase 2)
- ELP1 (elongator acetyltransferase complex subunit 1)
- MAP3K5 (mitogen-activated protein kinase kinase kinase 5)
- RPLP0 (ribosomal protein lateral stalk subunit P0)
- RPS2 (ribosomal protein S2)
- NACC1 (nucleus accumbens associated 1)
- ZMIZ2 (zinc finger MIZ-type containing 2)
- SMARCD2 (SWI/SNF related BAF chromatin remodeling complex subunit D2)
- MRTFA (myocardin related transcription factor A)
- PSMD3 (proteasome 26S subunit, non-ATPase 3)
- SMARCD1 (SWI/SNF related BAF chromatin remodeling complex subunit D1)
- PSMB10 (proteasome 20S subunit beta 10)
- EIF4G1 (eukaryotic translation initiation factor 4 gamma 1)
- RFX5 (regulatory factor X5)
- MAPK6 (mitogen-activated protein kinase 6)
- IRF7 (interferon regulatory factor 7)
- HGS (hepatocyte growth factor-regulated tyrosine kinase substrate)
- ZBTB16 (zinc finger and BTB domain containing 16)
- E2F3 (E2F transcription factor 3)
- PLA2G1B (phospholipase A2 group IB)
- OTX1 (orthodenticle homeobox 1)
- TET3 (tet methylcytosine dioxygenase 3)
- RPLP0P6 (ribosomal protein lateral stalk subunit P0 pseudogene 6)
- MKNK2 (MAPK interacting serine/threonine kinase 2)
- MN1 (MN1 proto-oncogene, transcriptional regulator)
- HES6 (hes family bHLH transcription factor 6)
- PLA2G10 (phospholipase A2 group X)
- NOS1 (nitric oxide synthase 1)
- SAMHD1 (SAM and HD domain containing deoxynucleoside triphosphate triphosphohydrolase 1)
- HIF1A (hypoxia inducible factor 1 subunit alpha)
- INPPL1 (inositol polyphosphate phosphatase like 1)
- ZNF444 (zinc finger protein 444)
- ZBTB7A (zinc finger and BTB domain containing 7A)
- INHA (inhibin subunit alpha)
- SIRT6 (sirtuin 6)
- PPRC1 (PPARG related coactivator 1)
